mitochondrial part
Homo sapiens, Harmonizome dataset GO Cellular Component Annotations 2015

Any constituent part of a mitochondrion, a semiautonomous, self replicating organelle that occurs in varying numbers, shapes, and sizes in the cytoplasm of virtually all eukaryotic cells. It is notably the site of tissue respiration. (Gene Ontology, GO_0044429)

Link: http://amigo.geneontology.org/amigo/term/GO:0044429
Set type: cellular component

Genes (868):
SDHC, NDUFC2-KCTD14, HARS2, GFER, CHDH, ME3, PDSS1, MTOR, MPV17L2, KARS1, SLC25A33, MRPL33, MMAA, ALKBH7, CISD2, SLC25A22, COXFA4, MPC1, COX7A2L, PLSCR3, MICU2, CPT2, MTG1, LYRM7, MCL1,
MRPL15, BDNF, ABCB6, MRPL1, MRRF, OMA1, BAX, SLC25A15, CYP11B2, COA3, MTX1, RAF1, BCKDK, RSAD2, C19orf12, AIFM1, MRPL50, PDSS2, TIMMDC1, MGARP, AGPAT5, DNAJC15, PLD6, SLC25A14, PINK1,
SARS2, HSD3B2, TIMM22, MRPL51, SLC25A37, SLC25A30, MRPL11, MRPL53, PSEN2, COX16, MRPL54, REXO2, MRPL23, ACSM3, MRPS12, TIMM13, GPAT2, IDH3G, UCP2, NUDT9, MT-CO3, SIRT3, ACSS1, PDHA1, AMBRA1,
AGXT2, NDUFB5, MFF, PI4KB, MRPL14, AGXT, UQCRQ, COQ10A, MRPL22, TOP1MT, GRPEL1, COQ4, WARS2, DTYMK, PCCB, FLAD1, DIABLO, BCL2L2, TRMT5, CA5B, COX15, MRPL12, ADPRS, MT-CO2, IMMP2L,
UQCRB, TERT, MTCH1, SLC25A20, UBIAD1, SDHAF1, MT-ND6, MAOB, PRDX5, TRAP1, NDUFS6, SUCLG1, MRPS34, PDK3, CHCHD4, CKMT2, PDHX, TOMM40L, MFN1, GIMAP5, CARS2, STAT3, TYMS, SLC25A28, ACSL6,
IMMT, DLD, CHPF, GADD45GIP1, ATP5MC1, ATP5F1B, DECR1, COX7B2, MRPL9, COX4I1, MRPS2, SAMM50, MRPL28, ABCD3, CLPX, TST, MMAB, ACAD8, PRKCA, CYP27A1, REEP1, MRPS7, NT5M, NDUFA10, ST20,
SLC25A38, PGAM5, MRPL57, MRPL48, SQOR, MRPL39, OXA1L, MPC2, RAB11FIP5, MT-ND1, MGST1, SPG7, HK1, ASPNAT, MARCHF5, NDUFB2, GRSF1, DMPK, IBA57, NDUFA3, MRPL4, DLST, MT-CYB, HSD3B1, MICOS10,
POLRMT, GUF1, GK2, NDUFB9, NDUFB7, CYP24A1, ERBB4, ETFB, FAHD1, ABCB8, TXN2, COX6C, MRPL52, GPAM, CSDE1, TIMM8A, TIMM9, CEP89, PHB2, CNP, ETFDH, HTRA2, TRMT10C, ACADS, NDUFA8,
COX8C, FKBP8, PARL, MPST, SLC44A1, SLC25A6, SLC25A16, UQCRH, MRPL36, ATP5MG, PTCD3, NDUFA1, MRPL16, MRPS16, CHCHD7, NDUFA6, SDHD, NDUFS2, RDH13, LGALS3, BCO2, MTARC1, ALDH7A1, COX5B, SARM1,
DNAJC11, MRPS23, CRLS1, SLC25A25, DHFR2, LARS2, MRPL43, ABAT, MTERF4, LETMD1, GRAMD4, PDP2, TIMM21, BCS1L, PDK2, EPHA4, NDUFB6, MTFP1, MRPL17, COX10, PABPC5, SRC, SLC25A29, FH, GJA1,
DLAT, GOT2, SLC25A13, PTPMT1, SURF1, DARS2, CBR4, SLC25A43, VRK2, MRPL24, PARS2, TFAM, HK2, MCUR1, TIMM23, PITRM1, FBXL4, SLC25A4, MRPS18B, ATXN3, HIGD2A, NDUFAB1, MRPL27, NDUFA11, STING1,
ATG5, TRIAP1, TAMM41, FDXR, NUDT1, PPP1R15A, SFXN4, COQ7, MT-CO1, BAK1, DUSP21, BDH1, PPOX, ATP5IF1, PHB1, PDP1, NME4, UQCC2, CLU, IARS2, SFXN5, ACSL1, HADH, FPGS, ALDH3A2,
SUPV3L1, SUCLA2, ATP5MC2, TOMM70, ACSM4, DAP3, PTCD1, MRPL20, PRODH, LRRC59, KMO, GPX1, PLA2G4A, CS, SIRT4, PYCR1, ACAA2, SLC25A40, UQCRFS1, MRPL32, TOMM20L, NIPSNAP1, TMEM70, ATP5ME, NAGS,
SPATA19, SLC11A2, ALDH5A1, AFG3L2, PDPR, ATG14, STX17, MRPS30, MCCC1, MFN2, GLYAT, HMGCS2, CYP11B1, SLC25A39, NDUFS3, PDK1, NNT, ISCU, RHOT2, SFXN1, MRPL55, HSD17B10, BCL2L11, SLC3A1, ATF2,
FARS2, CYB5R3, CPOX, RPS3, NDUFAF5, AKAP1, PRELID3B, MTHFD2L, TIMM8B, GLS2, SHC1, SDHB, BNIP3, FLVCR1, ATG4D, DNAJC19, NDUFS5, TIMM10B, MRS2, RMDN3, NLN, ASS1, PPM1K, COX11, CPT1A,
NDUFA13, SLC25A24, ACSM2A, BIK, SORD, GFM1, NDUFA5, GPT2, NDUFAF1, ALDH1B1, PRELID1, PGS1, PRIMPOL, RAD51, SLC25A18, APEX2, EARS2, SLC25A52, PPA2, CABS1, VDAC3, TIMM17B, GCDH, ABCF2, ALDH4A1,
AK2, BAD, MLYCD, UQCR10, PIN4, MOAP1, SLC8B1, PRDX3, STARD13, MRPS33, PDHB, MRPS35, BCL2, PARK7, ACSM2B, SLC25A5, MRPL46, MDH2, CRAT, PDK4, MTARC2, MRPL21, MIEF1, SARDH, UQCRC2,
MT-ND4, TXNRD2, DBT, FDX1, DNAJA3, SLC25A21, ACADM, SOD1, MTX3, TWNK, SMCP, SUCLG2, DGUOK, BLOC1S1, CYP27B1, LPIN1, MLXIP, TIMM10, TAFAZZIN, CLPP, HMGCL, ACACB, ROMO1, NDUFB1, COA7,
SLC25A48, TSPO, HSPD1, SLC25A23, COX6A1, HERC2, MTERF2, COX4I2, MRPL18, HAGH, MRPL37, DNA2, IDH3A, ATP5F1C, HCCS, TFB2M, ATP5MF, GHITM, MAOA, PMPCA, SLC27A3, SNN, ACAD11, MRPL58, SDHA,
PRDX1, SFXN2, ACAT1, MT-ND5, MT-ATP8, ATP5F1E, BOK, GLS, KGD4, RARS2, NARS2, MRPS18A, MRPS24, POLG2, HSPE1, MPG, LETM1, DHX30, AGK, ALDH6A1, SLC25A41, ABCA8, SLC25A34, PC, TOMM34,
FDX2, MPC1L, CPT1B, NDUFS7, COX20, CASP8, NDUFS8, PRELID3A, COX7A2, PPP2R2B, RNF5, MRPL47, PCK2, PNPT1, TOMM5, MRPL34, ERAL1, MYO19, NDUFV3, FIS1, GARS1, MRPS26, BID, COX6A2, GDAP1,
BCL2L13, ALDH18A1, RNF185, IDH2, MT-ND2, UCP3, MYOC, DHODH, IDH3B, EFHD1, ETFA, DMGDH, TXNIP, DMAC2L, ATP5MC3, NDUFC1, TUFM, NSUN4, ATXN3L, SLC25A35, NDUFA2, UQCC1, NDUFA9, SLC25A11, NDUFB4,
NFS1, SPNS1, MTERF1, HADHA, FECH, QARS, EXOG, FNDC1, TFB1M, CYB5A, ATP5F1A, CHCHD6, CPT1C, MTRF1L, CANX, ECI1, MIEF2, BCKDHB, MAPK8IP1, SLC25A12, BCL2L10, ACADVL, MRPL40, MRPL2, PMPCB,
TMEM14C, GPER1, LETM2, COX7A1, HIBADH, MRPL13, MRPL42, MTX2, COX17, ATAD3B, SDHAF2, COX7B, ACSL4, MT-ND4L, MRPS31, ATP5PO, CISD1, SNPH, TMEM126B, MRPS28, ACADL, TOMM20, OGDH, MRPS11, MIPEP,
ALDH2, GRPEL2, TP53, FGR, AADAT, YARS2, NDUFA12, PCCA, ATP5MGL, CYC1, LYRM4, ADAP2, BCL2L1, USP30, TOMM6, ACSL5, MRPS6, ATAD3A, SH3GLB1, ARMCX3, COQ8B, SNCA, ETFBKMT, SLC25A42, SPART,
SDHAF4, BCKDHA, MRPS21, SLC25A46, IKBKE, PLN, TARS2, COX18, SDHAF3, ACSL3, MRPL10, THEM4, OTC, IVD, HSD17B8, BCL2A1, DAO, SLC25A47, DDX28, ARG2, NOA1, AURKAIP1, NDUFC2, ATP5MJ, MRPL41,
SLC25A36, TOMM22, HADHB, BNIP3L, TIMM17A, NDUFS4, TMEM11, ATP5F1D, PMAIP1, ATP5MK, POLDIP2, NDUFB8, DNM1L, ABCA12, CIAPIN1, SCO2, DHRS1, UQCRC1, MUL1, NDUFS1, PRELID2, FUNDC2, MPV17, NLRX1, UCP1,
C1QBP, GATM, L2HGDH, PANK2, BCAT2, MRPL3, OGDHL, YME1L1, ATCAY, RHOT1, MICU1, FXN, TOMM7, HSPA9, MARS2, NDUFAF3, NDUFV2, DDX3X, COX14, COX8A, AIFM2, SLC25A32, COA1, ATP5PD, MRPL38,
TTC19, MRPS25, MT-ATP6, POLG, CYP11A1, OPA1, NDUFB3, CAT, CHCHD1, SOX10, NDUFB11, MCCC2, ACSM1, MAVS, COASY, RPS6KB1, SMDT1, SYNJ2BP, GFM2, SLC25A19, PPIF, PGR, OCIAD2, MRPL49, SHMT2,
SLC25A3, LDHD, CHCHD10, TMLHE, ADHFE1, PDHA2, ALAS2, COQ3, BRI3BP, CASQ1, UQCR11, PEMT, LYN, MRPL30, ZFYVE1, LRPPRC, MRPL44, STAR, MTCH2, CCAR2, SLC25A44, D2HGDH, ECHS1, TOMM40, BMF,
GPD2, PRODH2, COX19, AK3, ABCB7, MRPS17, MRPL35, COQ10B, IMMP1L, CA5A, MRPS18C, ATP5PB, ARL2, ALAS1, BTD, CPS1, SLC25A26, VDAC1, MRPS22, TEFM, CIDEA, ACADSB, POP7, SFXN3, HIBCH,
SLC25A45, CDS2, CARD19, PNPLA7, HSPA1L, TDRD7, NDUFA7, TK2, SLC25A53, OAT, GLUD1, MRPS14, PDE2A, CYCS, SOD2, COX5A, MRPS9, DHRS2, GSTK1, COQ2, AIFM3, FUNDC1, LRRK2, ANXA1, PARG,
COX6B2, MRPS15, ME2, APOOL, SCO1, THEM5, ATP5PF, SLC25A27, TMEM126A, TIMM50, VDAC2, CHCHD5, UQCC3, AUH, COX6B1, RNF144B, HAAO, GK, MCUB, SPATA18, SLC25A1, MRPL19, NDUFV1, HIGD1A, GSR,
SLC25A10, OXCT1, MSTO1, STOML2, VAMP1, PAM16, MMUT, SLC9B2, NDUFAF6, MRPS5, ARL2BP, VAT1, CHCHD3, AASS, SLC25A2, SLC25A51, PSEN1, ABCB10, NDUFAF4, MRPS27, PDE12, GOLPH3, COX7C, MT-ND3, NDUFB10,
SIRT5, SUOX, LONP1, ACSM5, SSBP1, ACO2, ABCG2, MRPS10, IFI27, MTG2, MCU, MALSU1, TIMM44, CYB5B, NR3C1, ETHE1, SLC25A31, MCEE
